Transcription factor: STAT4 (signal transducer and activator of transcription 4)
Species: Homo sapiens
Database: ChEA3 tissue library, lymphatic
Content: genes co-expressed with the factor in samples of this tissue

Co-expressed genes (299):
CLDND1 TOMM20P2 CD96 GBP5 GPR171 TRGV7 OXNAD1 PTPN22 IL12RB1 GAB3 SELPLG CXCR6 SLFN12L CD40LG OSM IL18R1 NCR3 NCR1 ID2 IL18RAP ATP8B4 PRF1 IL2RG PTGER2 ARHGEF6
LPXN RP4-742C19.12 PDE4D SLC35D1 TXK C5orf58 PRKCQ CD58 BIN2 TAP1 FAS ELOVL6 CYTIP KCNAB2 PIK3R5 SLC4A10 RUNX2 FCER1G BMAL1 RP11-452D12.1 FASLG CRACR2A NOD2 GPR68 RPA2
SACM1L CCND2 KLRB1 CD226 NPRL2 PCIF1 MPZL3 IRF1 RNF157 SPCS2P4 ARHGEF3 DCAF11 DPP4 RP11-61L23.2 AC092580.1 SIGLEC17P ELMO2 IL32 FYCO1 POC1B RAC2 CD53 RAP1B DAZAP2 AC013264.1
PIK3CD NCR2 CCNDBP1 GNLY SKAP1 RP11-1094M14.7 KLRC2 RNF4 PTPN7 CBLB GYG1 THEM5 TMIGD2 IL26 TEX30 EMBP1 TNF CXCR3 TTC31 PSME2P2 PTPN4 GBP2 CKLF GMCL1 UCP2
TRGV10 SIGLEC7 ABHD13 GPR174 TANK CD300C LINGO4 ACTG1P11 ACTG1P2 MRPS6 FGD3 OSTF1 VCF1 PIM2 HSPE1-MOB4 CKLF-CMTM1 APOBEC3G CISH TC2N MYO1F MYL12A FSD1 STAMBPL1 IST1 FAM169A
COLQ SLFN13 PIGS RP11-615J4.4 SLA MEI1 TRGV8 MFNG TOR1A STK26 ALOX5AP HENMT1 PPCDC ISOC1 STN1 ERN1 ADAM8 SLF1 RBPJ WDR54 TGOLN2 JAGN1 EXOSC3P1 PYHIN1 KLRC1
EXOC2 PLAAT4 SH2D1B STK17B RAB27A RP11-1094M14.8 ADGRE5 ARHGAP9 RABIF AC254944.1 ACTBP14 MAP3K8 EDC3 SLAMF1 TRGC1 TRIM21 LINC02694 ZKSCAN8 ACAA2 BAK1 PSME2 DUSP10 CASP9 RORC SH3BGRL3
RGS6 NRM GBP4 KLHL28 CELF2 LCP1 CARD17P MAPKAPK3 SRGN CSF2 BACC1 RCHY1 INPP4A IL2RB CDC42SE1 CCR5 RP1-145M24.1 RORA RHEBL1 RGL4 ENTPD1 PSMA1 TMEM229B CENPCP1 RP11-64K7.1
MYCBP GLRXP3 HLA-A LCP2 GPR132 HCST IGHEP2 ERI1 SH2D2A CYB561D2 MTM1 CACNA2D4 AP2B1 HPS3 CBLL1 SPTY2D1 TNFSF10 RPUSD3 AP000350.10 TBC1D31 CMTM6 NLRC3 YWHAZ ITGAM KRT81
DPF2 POGLUT2 SEPTIN7P1 ACP6 CENPL DOK2 PRAM1 KBTBD3 IGFLR1 ARL6IP5 SLA2 FAM120B CTC-554D6.1 SASH3 HOPX RP11-154D3.1 TAPBP PPP2R2B C2CD4D POLR2G IKBKE AMZ2P2 EIF5A2 PTGDR GOT2P3
PSMB10 SPN TNFRSF18 CENPK PSTPIP1 ANP32E TNFRSF25 RP11-217O12.1 RP11-12M9.4 SMIM12 C14orf119 RP11-402J7.2 GALM RP11-599B13.6 PSMB8 PSPHP1 ELP1 HSH2D SPDYE21 KANSL3 UBAC2 ACTBP7 NUDT5 KCTD7 GIT2
SLC35F6 STIM1 KIR2DL4 TIFA CASS4 NCF4 OTUD7A SF3A3P2 JAML CTC-512J14.7 MARS2 ARPC2 AGK TMEM216 RAB33A CATSPER1 GDE1 FAM217B ACTBP8 GOT2P2 MAD2L1BP MRPS36P1 GIMAP2 MYO1G
